Organism: Homo sapiens
Source: miEAA, GO Annotations indirect mature

microRNAs (220):
hsa-let-7b-5p, hsa-let-7e-5p, hsa-miR-1-3p, hsa-miR-100-5p, hsa-miR-107, hsa-miR-10b-5p, hsa-miR-1197, hsa-miR-1200, hsa-miR-122-5p, hsa-miR-1227-3p, hsa-miR-1228-3p, hsa-miR-1233-5p, hsa-miR-124-3p, hsa-miR-125a-5p, hsa-miR-125b-5p, hsa-miR-126-5p, hsa-miR-1260b, hsa-miR-1276, hsa-miR-128-3p, hsa-miR-129-5p, hsa-miR-1292-5p, hsa-miR-1295b-5p, hsa-miR-1296-5p, hsa-miR-130b-3p, hsa-miR-133a-5p,
hsa-miR-1343-5p, hsa-miR-140-3p, hsa-miR-142-3p, hsa-miR-143-3p, hsa-miR-143-5p, hsa-miR-1468-3p, hsa-miR-148b-3p, hsa-miR-150-5p, hsa-miR-153-3p, hsa-miR-155-5p, hsa-miR-16-5p, hsa-miR-17-5p, hsa-miR-181a-5p, hsa-miR-181b-3p, hsa-miR-181b-5p, hsa-miR-181c-5p, hsa-miR-181d-5p, hsa-miR-1909-3p, hsa-miR-190a-3p, hsa-miR-1912-3p, hsa-miR-192-5p, hsa-miR-193a-3p, hsa-miR-193b-3p, hsa-miR-199a-5p, hsa-miR-19a-3p,
hsa-miR-19b-3p, hsa-miR-204-3p, hsa-miR-205-5p, hsa-miR-20a-3p, hsa-miR-20a-5p, hsa-miR-21-5p, hsa-miR-2113, hsa-miR-2116-5p, hsa-miR-215-5p, hsa-miR-219a-2-3p, hsa-miR-22-3p, hsa-miR-22-5p, hsa-miR-223-3p, hsa-miR-24-3p, hsa-miR-26b-5p, hsa-miR-27a-3p, hsa-miR-27b-3p, hsa-miR-2909, hsa-miR-299-3p, hsa-miR-301a-5p, hsa-miR-302b-5p, hsa-miR-302d-5p, hsa-miR-3117-3p, hsa-miR-3124-3p, hsa-miR-3129-3p,
hsa-miR-3151-3p, hsa-miR-3158-3p, hsa-miR-3175, hsa-miR-3184-5p, hsa-miR-323b-3p, hsa-miR-324-5p, hsa-miR-329-3p, hsa-miR-330-3p, hsa-miR-331-3p, hsa-miR-33a-3p, hsa-miR-342-3p, hsa-miR-34a-5p, hsa-miR-362-3p, hsa-miR-3646, hsa-miR-3658, hsa-miR-3662, hsa-miR-3679-3p, hsa-miR-3680-3p, hsa-miR-370-3p, hsa-miR-374a-5p, hsa-miR-377-3p, hsa-miR-378a-5p, hsa-miR-3941, hsa-miR-409-3p, hsa-miR-410-3p,
hsa-miR-412-3p, hsa-miR-423-5p, hsa-miR-4255, hsa-miR-4262, hsa-miR-4282, hsa-miR-4290, hsa-miR-4300, hsa-miR-4304, hsa-miR-4307, hsa-miR-4311, hsa-miR-4327, hsa-miR-4328, hsa-miR-4446-3p, hsa-miR-4446-5p, hsa-miR-4454, hsa-miR-4471, hsa-miR-4477a, hsa-miR-448, hsa-miR-4487, hsa-miR-4493, hsa-miR-4496, hsa-miR-4497, hsa-miR-4499, hsa-miR-450b-5p, hsa-miR-4640-3p,
hsa-miR-4646-5p, hsa-miR-4648, hsa-miR-4654, hsa-miR-4656, hsa-miR-4659a-3p, hsa-miR-4659b-3p, hsa-miR-466, hsa-miR-4672, hsa-miR-4687-5p, hsa-miR-4698, hsa-miR-4723-5p, hsa-miR-4724-5p, hsa-miR-4728-5p, hsa-miR-4732-5p, hsa-miR-4765, hsa-miR-4769-5p, hsa-miR-4789-3p, hsa-miR-490-3p, hsa-miR-497-3p, hsa-miR-499b-5p, hsa-miR-5011-5p, hsa-miR-507, hsa-miR-5088-5p, hsa-miR-514a-5p, hsa-miR-548aj-5p,
hsa-miR-548an, hsa-miR-548aw, hsa-miR-548e-5p, hsa-miR-548f-5p, hsa-miR-548g-5p, hsa-miR-548x-5p, hsa-miR-557, hsa-miR-5580-5p, hsa-miR-5583-5p, hsa-miR-5591-5p, hsa-miR-5695, hsa-miR-5698, hsa-miR-5701, hsa-miR-583, hsa-miR-592, hsa-miR-597-5p, hsa-miR-603, hsa-miR-605-3p, hsa-miR-6126, hsa-miR-6132, hsa-miR-615-3p, hsa-miR-6507-5p, hsa-miR-6511b-5p, hsa-miR-6722-3p, hsa-miR-6726-5p,
hsa-miR-6731-5p, hsa-miR-6746-5p, hsa-miR-6751-5p, hsa-miR-6752-5p, hsa-miR-6754-3p, hsa-miR-6771-5p, hsa-miR-6778-5p, hsa-miR-6780a-3p, hsa-miR-6795-5p, hsa-miR-6798-5p, hsa-miR-6801-3p, hsa-miR-6803-5p, hsa-miR-6810-3p, hsa-miR-6811-5p, hsa-miR-6825-5p, hsa-miR-6826-3p, hsa-miR-6832-5p, hsa-miR-6835-5p, hsa-miR-6836-5p, hsa-miR-6837-3p, hsa-miR-6842-5p, hsa-miR-6870-5p, hsa-miR-6875-3p, hsa-miR-6881-3p, hsa-miR-6887-5p,
hsa-miR-6893-3p, hsa-miR-7-5p, hsa-miR-7109-3p, hsa-miR-7110-5p, hsa-miR-7111-3p, hsa-miR-7111-5p, hsa-miR-7113-5p, hsa-miR-7851-3p, hsa-miR-8059, hsa-miR-8063, hsa-miR-8064, hsa-miR-8066, hsa-miR-8082, hsa-miR-8085, hsa-miR-8485, hsa-miR-9-5p, hsa-miR-920, hsa-miR-93-5p, hsa-miR-939-5p, hsa-miR-96-5p

microRNA set: peripheral nervous system development (GO:0007422)
